ribonuclease H2 complex
Homo sapiens, Gene Ontology annotations

A protein complex that possesses ribonuclease H activity, in which the catalytic subunit is a member of the RNase H2 (or HII) class. For example, in Saccharomyces the complex contains Rnh201p, Rnh202p and Rnh203p.

Identifier: GO:0032299
Synonyms: RNase H2 complex
Parent terms: is a intracellular protein-containing complex; is a catalytic complex
Aspect: cellular component
Evidence codes: IBA biological aspect of ancestor; IDA direct assay; IEA electronic annotation; IPI physical interaction

Genes annotated directly (3):
- RNASEH2A (ribonuclease H2 subunit A): part of, IDA PMID:21177858; IPI PMID:21177858; IBA; IEA
- RNASEH2B (ribonuclease H2 subunit B): part of, IDA PMID:21177858; IPI PMID:21177858; IEA; IBA
- RNASEH2C (ribonuclease H2 subunit C): part of, IDA PMID:21177858; IPI PMID:21177858; IEA; IBA
